Compound: chlorambucil
Species: Homo sapiens
Database: DSigDB
Evidence: ChEMBL activity

Targets (3):
- NFKB1 (nuclear factor kappa B subunit 1): Potency 8912.5 nM
- GFER (growth factor, augmenter of liver regeneration): AC50 5.0 nM
- BAZ2B (bromodomain adjacent to zinc finger domain 2B): Potency 56234.1 nM
